Organism: Rattus norvegicus
Source: TISSUES (Jensen lab), knowledge channel; confidence from 1 to 5
Aspect: BrendaTissueOBO

Genes annotated directly: confidence 4, UniProtKB-RC (7):
- Hrh3 (histamine receptor H3)
- Rps27 (ribosomal protein S27)
- Uhmk1-2
- Adora2a (adenosine A2a receptor)
- Mc5r (melanocortin 5 receptor)
- Atn1 (atrophin 1)
- Drd1 (dopamine receptor D1)

Term: corpus striatum
Either of a pair of masses of nervous tissue within the brain that contain two large nuclei of gray matter separated by sheets of white matter.
Identifier: BTO:0001311
Parent terms: part of basal ganglion
